PMC10248509-Data Sheet 6.CSV--Autophagy AND GSE58294 DE-genes AND GSE66724 DE-Genes NOT GSE22255 DE-Genes NR4A2
Homo sapiens, Enrichr library Rummagene transcription factors

Study: PMC10248509, GSE58294, GSE66724, GSE22255
Set type: gene sets mined from supplementary tables of open-access papers
Resource: https://rummagene.com/

Genes (11):
ATG12, CTSB, BECN1, PIK3C3, ULK2, ATG2B, RHEB, TP63, KLHL24, ATG16L2, MAPK1
